microRNA set: GO0005227 calcium activated cation channel activity
Species: Mus musculus
Database: miEAA, miRWalk GO mature

microRNAs (2):
mmu-miR-26a-5p, mmu-miR-451a
